Organism: Homo sapiens
Source: ChEA3, ARCHS4 co-expression library
Content: the 300 genes whose expression follows the factor's most closely across public RNA-seq samples

Co-expressed genes (300):
GRK2 NADK NBEAL2 ZDHHC18 BAG6 ATXN7L3 PRRC2A ARAP1 ACIN1 CSNK1G2 XPO6 PPP1R9B VASP FMNL1 RNF44 DCAF15 SRRM2 WDTC1 GNAI2 LENG8 FBRS ZBTB7B U2AF2 ARRB2 EHBP1L1
GMIP WAS ISY1-RAB43 ABCA7 SF1 ARHGEF1 STAT6 ABTB1 UPF1 HNRNPUL1 SH3BP1 SNRNP70 CSK SBNO2 SH3BP5L SLC6A6 PPP1R18 HIRA MYO1F MARK2 PPP6R1 ATG16L2 LDB1 MED25 DNM2
CIC HNRNPL NFAM1 SP1 PKN1 GRK6 TNFRSF10C TYK2 TMEM259 CEACAM3 ELF4 CXCR1 ZNF865 CXCR2 EFHD2 CPSF7 KDM5C FRAT2 STAT5B GIGYF1 ERF SMAP2 PRR12 RARA PRKCSH
SPI1 INPPL1 MCL1 PLCG1 ADGRE3 HDAC7 KMT2B FAM157A GLT1D1 AKNA GNB2 RAB35 GLYR1 MOGS PLCB2 MNDA ARHGAP30 PRKACA KLF13 PACS1 UBTF IGF2R RXRA ARHGEF2 FLOT2
R3HDM4 MMP25 MYO9B GPSM3 NACC1 MAP3K3 MBOAT7 ARHGAP45 SEPTIN9 ADGRG3 TGFB1 KMT2D CORO1A STRN4 EEF2 CSF3R ADGRE5 LRCH4 ADAM8 CLASRP LILRB3 STK40 FBXL19 SF3A1 SYNGAP1
DAZAP1 CARM1 MINK1 FRAT1 ATXN2L DENND4B DOK3 ICAM3 LRP10 FCGR3B SUN2 LMNB1 NCF2 FGR SIPA1 OGFR ZYX ARHGAP4 P2RY13 TFE3 CCDC88B SEC14L1 DYSF MLLT6 PXN
ARHGAP27 FAM78A LASP1 ARAP3 GATAD2A TAOK2 REXO1 TAF15 ANP32A NOP9 MBD6 HCK BTBD2 NCF1B RAB43 GSK3A RPL23AP42 ANAPC2 TRIM25 FPR1 VNN2 PHC2 KHNYN CTDNEP1 SLC45A4
FPR2 HNRNPUL2 AKT1 PPM1F FUS RAVER1 ALOX5 NCF1C NEURL4 TKT EML3 PPP1R12C TLN1 SLC12A9 FAM193B ARHGEF18 HLA-B DDX17 CTDSP1 MSN CFP PITPNM1 PIK3CD MKNK2 SKI
NCF1 BAZ2A ILF3 RASGRP4 MTA1 CNOT3 POM121 GANAB SUPT6H IGHD1-1 IGHD1-14 IGHD1-20 IGHD1-26 IGHD1-7 IGHD1OR15-1A IGHD1OR15-1B IGHD2-21 IGHD4-11 IGHD4-17 IGHD4-23 IGHD4-4 IGHD4OR15-4A IGHD4OR15-4B IGHD5-12 IGHD5-18
IGHD5-24 IGHD5-5 IGHD5OR15-5A IGHD5OR15-5B IGHD6-13 IGHD6-19 IGHD6-25 IGHD6-6 IGHD7-27 IGHVIII-22-2 TRBD1 TRDD1 TRDD2 TRDD3 NMTRS-TGA3-1 TRIM60P10Y CMTR1 MAZ ELOCP4 USP19 IGHD3OR15-3A IGHD3OR15-3B RAPGEF1 CPSF1 TSPY21P
LFNG DHX34 ELOCP13 PCNX3 KRTAP5-14P APH1A ZFAND3 LSM14B PREX1 TLR8 PICALM TSPY16P YWHAEP2 RASGRP2 ABHD17A MTND3P3 IGHD2OR15-2A IGHD2OR15-2B ULK1 FGD3 TCIRG1 TXNIP KDM2A RGS14 SZRD1
ZMIZ2 SYMPK SECTM1 FBRSL1 SAP25 MAP3K11 PGAP6 UNC13D RGL2 ELOCP9 INO80E MTA2 SIGLEC5 SF3A2 NCF4 SREBF2 CABIN1 GNB1 CDY8P SHKBP1 MOB3A SMG5 CIZ1 CYTH4 TRIM28

Transcription factor: PBX2 (PBX homeobox 2)
